Organism: Mus musculus
Source: MouseCyc, ConsensusPathDB

Genes (2):
- Cbs (cystathionine beta-synthase)
- Cth (cystathionine gamma lyase)

Pathway: cysteine biosynthesis II
